Organism: Mus musculus
Source: miEAA, GO Annotations indirect mature

microRNAs (1):
- mmu-miR-181a-5p

microRNA set: glycoprotein endo-alpha-1,2-mannosidase activity (GO:0004569)
